Organism: Homo sapiens
Source: Harmonizome dataset GeneRIF Biological Term Annotations
Set type: biological term
Association: gene-biological term associations from literature-supported statements describing functions of genes
Measurement: association by literature curation

Genes (8):
- CYP2D6 (cytochrome P450 family 2 subfamily D member 6 (gene/pseudogene))
- GSTP1 (glutathione S-transferase pi 1)
- PON1 (paraoxonase 1)
- NCKIPSD (NCK interacting protein with SH3 domain)
- GRAMD4 (GRAM domain containing 4)
- FTO (FTO alpha-ketoglutarate dependent dioxygenase)
- DIAPH2 (diaphanous related formin 2)
- IL6 (interleukin 6)

Gene set: dip
